vacuolar proton-transporting V-type ATPase complex assembly
Macaca mulatta, Gene Ontology annotations

The aggregation, arrangement and bonding together of a vacuolar proton-transporting V-type ATPase complex, proton-transporting two-sector ATPase complex that couples ATP hydrolysis to the transport of protons across the vacuolar membrane.

Identifier: GO:0070072
Parent terms: is a proton-transporting V-type ATPase complex assembly
Aspect: biological process
Evidence codes: IBA biological aspect of ancestor; IEA electronic annotation

Genes annotated directly (3):
- DMXL1 (Dmx like 1): involved in, IBA
- DMXL2 (Dmx like 2): involved in, IBA
- VMA21 (vacuolar ATPase assembly factor VMA21): involved in, IEA; IBA

Genes annotated directly: involved in, IEA (5):
ALDOB ATP6V1B1 TM9SF4 VMA12 VMA22
